respiratory metabolism: decreased rate
Saccharomyces cerevisiae S288C, Saccharomyces Genome Database phenotype annotations

Growth with energy derived from respiration; growth on a non-fermentable carbon source. Examples of non-fermentable carbon sources include glycerol, ethanol, and lactate.

Child terms with annotated genes: respiratory metabolism: decreased rate (sodium chloride) (2); respiratory metabolism: decreased rate (lactate) (2); respiratory metabolism: decreased rate (ethanol) (1); respiratory metabolism: decreased rate (neomycin) (1)

Genes whose perturbation gives this phenotype (21):
- AFG1 (Afg1p): null, classical genetics, oxygen consumption rate initially similar to wild type but declines slightly after 8 days of culture PMID:30301782
- ATP20 (F1F0 ATP synthase subunit g): null, classical genetics PMID:11823415
- ATP6 (F1F0 ATP synthase subunit a): reduction of function, classical genetics, 81% compared to wild-type PMID:33600551; reduction of function, classical genetics, 75% compared to wild-type PMID:33600551; reduction of function, classical genetics, 42% compared to wild-type PMID:33600551; 2 more
- CCM1 (Ccm1p): null, classical genetics, significant reduction in oxygen consumption rate when grown on YP, YPE or media containing mucin (YP PMID:34849793
- CLD1 (carboxylic ester hydrolase): overexpression, classical genetics PMID:24318983
- CRD1 (cardiolipin synthase): null, classical genetics, reduction in the basal oxygen consumption rate compared to wt, assayed using high-resolution respiro PMID:39236875
- CYC1 (cytochrome c isoform 1): null, classical genetics, YNB supplemented with 0.6% glucose | elevated temperature (3, ~10% of wild-type PMID:24326104; reduction of function, classical genetics, YNB supplemented with 0.6% glucose | elevated temperature (3, ~60% of wild-type PMID:24326104
- GCN5 (histone acetyltransferase GCN5): null, classical genetics, glucose (2%), decreased rate of oxygen consumption PMID:27741413; null, classical genetics, YP-glucose (2%), delayed oxygen consumption relative to wt PMID:27741413; null, classical genetics, YP-glucose (0.25%), decreased oxygen consumption rate in the null mutant relative to wt in non-fermentable low glucose PMID:30077637
- GPX2 (glutathione peroxidase GPX2): null, classical genetics PMID:33555225
- MDM31 (Mdm31p): null, classical genetics PMID:16020778
- MDM32 (Mdm32p): null, classical genetics PMID:16020778
- NCR1 (sphingolipid transporter): null, classical genetics, SC-glucose | post-diauxic shift PMID:28988886
- RDL2 (thiosulfate sulfurtransferase RDL2): null, classical genetics, measured as oxygen consumption PMID:34748908
- SDH2 (succinate dehydrogenase iron-sulfur protein subunit SDH2): null, classical genetics, roughly half respiratory activity of wild-type PMID:19261679; reduction of function, classical genetics, roughly half respiratory activity of wild-type PMID:19261679
- TIM11 (F1F0 ATP synthase subunit e): null, classical genetics PMID:11823415
- TRZ1 (tRNase Z): reduction of function, classical genetics, 2% glycerol, 40% reduction in respiration rate PMID:23849775
- tS(UGA)Q2 (tRNA-Ser): null, classical genetics PMID:24186543
- UIP4 (Uip4p): null, classical genetics, glucose (2%), reduction in oxygen consumption rate in the null mutant in media containing 2% glucose, that increas PMID:41757620
- YCR095W-A (uncharacterized protein): null, classical genetics, Type III porcine gastric mucin (0.5%), significant reduction in oxygen consumption rate when grown on media containing mucin (YPM) as carbo PMID:34849793
- YFH1 (ferroxidase): null, classical genetics PMID:19460301; overexpression, classical genetics PMID:19460301
- YPC1 (phytoceramidase): overexpression, classical genetics, overexpression results in a lower basal oxygen consumption compared to cells overexpressing a cataly PMID:27008706

Further genes annotated to more specific terms (5):
- 15S_RRNA (15S ribosomal RNA)
- GRR1 (SCF ubiquitin ligase complex subunit GRR1)
- RTG2 (Rtg2p)
- RTG3 (Rtg3p)
- TPK3 (cAMP-dependent protein kinase catalytic subunit TPK3)
